GO term: voltage-gated channel activity
Species: Mus musculus
Database: Gene Ontology annotations
Description: Enables the transmembrane transfer of a solute by a channel whose open state is dependent on the voltage across the membrane in which it is embedded.
Identifier: GO:0022832
Parent terms: is a gated channel activity
Child terms with annotated genes: voltage-gated monoatomic ion channel activity (173)
Aspect: molecular function
Evidence codes: IDA direct assay; IEA electronic annotation; IMP mutant phenotype; ISO sequence orthology; ISS sequence or structural similarity

Genes annotated directly (6):
- Calhm1 (calcium homeostasis modulator 1): enables, IDA PMID:28734079; IDA PMID:33788965
- Calhm6 (calcium homeostasis modulator family member 6): enables, IDA PMID:36861806
- Tpcn1 (two pore channel 1): enables, IEA
- Tpcn2 (two pore segment channel 2): enables, IEA
- Vdac1 (voltage-dependent anion channel 1): enables, ISO
- Calhm3 (calcium homeostasis modulator 3): enables, IMP PMID:33788965

Shown not to apply (1):
- Tmem266 (transmembrane protein 266): enables, ISS

Further genes annotated to more specific terms (169):
Kcng3, Kcnk5, Tspoap1, Kcne3, Kcnk1, Cacnb4, Kcnd2, Cacng3, Kcna2, Kcnh2, Kcnq1, Kcnb2, Kcnh7, Kcnab1, Kcnk18, Kcnj10, Cacna1b, Hcn1, Scn2a, Tmem37, Cacnb3, Lrrc38, Kcnk10, Scn2b, Kcnb1,
Cacna1d, Tmem43, Clcn1, Hcn2, Kcnc4, Clcn4, Kcne1, Kcnk4, Kcnk3, Clcn3, Pkd2, Kcnj3, Ncs1, Cachd1, Cacna1a, Kcnj4, Kcnj6, Kcna6, Kcnn2, Tmc1, Clcn6, Tmem109, Kcne2, Kcnk6, Kcns1,
Kcnip2, Ano6, Grin2d, Kcnj2, Tmc4, Kcnj8, Cacnb2, Kcnj11, Snap25, Kcnd1, Kcnc3, Catsper2, Trpa1, Kcnj15, Kcnmb4, Kcnj12, Kcnab2, Grm7, Kcnq5, Kcne4, Cacnb1, Kcnh6, Kcnf1, Clcnka, Cacna2d2,
Kcnk9, Kcnn3, Ano1, Scn1a, Oprm1, Kcna3, Grin3b, Kcnc1, Cacng7, Ryr1, Kcnq2, Cnga2, Kcng1, Vdac2, Scn10a, Kcnk2, Kcnj16, Lrrc55, Kcna1, Abcc9, Lrrc26, Kcna4, Kcnk7, Kcnh1, Grin1,
Kcnh3, Clcnkb, Htr1b, Kcnq4, Kcnj1, Cacna1f, Kcnk13, Hcn3, Catsper3, Cacna1i, Cacna2d4, Kcne5, Grin2c, Kcna7, Hcn4, Cacna2d1, Kcnh4, Clcn5, Clcn2, Vdac3, Cacng4, Tmem87a, Kcns3, Cacng1, P2rx5,
Kcns2, Grin2a, Cacng8, Kcna10, Rimbp2, Cacng5, Kcnv2, Cacna2d3, Tmc2, Kcnh8, Kcng2, Catsper4, Kcnn4, Kcna5, Kcnv1, Cacna1h, Cacna1g, Cacna1e, Cacna1c, Cacna1s, Kcnab3, Kcnd3, Kcnj5, Kcnc2, Cacng2,
Lrrc52, Hvcn1, Kcnq3, Kcng4, Kcnt2, Trpm4, Grin2b, Grin3a, Kcnj13, Kcnj9, Gphr, Kcnh5, Kcnma1, Kcnn1, Slc17a3, Kcnk16, Catsper1, Kcnj14, Kcnt1
